Organism: Mus musculus
Source: Mouse Genome Informatics, Mammalian Phenotype annotations of single-gene genotypes

Genes whose perturbation gives this phenotype (3):
- Chd7 (chromodomain helicase DNA binding protein 7): Chd7<Whi>/Chd7<+> PMID:16207732
- Kif27 (kinesin family member 27): Kif27<Gt(OST441915)Lex>/Kif27<Gt(OST441915)Lex> PMID:21746835
- Dpcd (deleted in primary ciliary dyskinesia): Dpcd/Poll<Gt(OST280355)Lex>/Dpcd/Poll<Gt(OST280355)Lex> PMID:21746835

Further genes annotated to more specific terms (4):
- Aldh1a3 (aldehyde dehydrogenase family 1, subfamily A3)
- Hras (Hras proto-oncogene, GTPase)
- Tbx22 (T-box 22)
- Wbp11 (WW domain binding protein 11)

Phenotype: abnormal internal nares morphology
any structural anomaly of the portion of the opening of the nasal cavity into the nasal pharynx
Identifier: MP:0002236
Synonyms: abnormal choanae morphology; abnormal posterior nares morphology
Parent terms: is a abnormal nose morphology
Child terms with annotated genes: choanal atresia (3); choanal stenosis (1)
